# P04377 Beta1 adrenergic receptor signaling pathway

Organism: Mus musculus
Source: miEAA, miRWalk Pathways mature

microRNAs (22):
mmu-let-7b-5p, mmu-miR-124-3p, mmu-miR-136-5p, mmu-miR-149-5p, mmu-miR-15a-5p, mmu-miR-17-5p, mmu-miR-181a-5p, mmu-miR-190a-5p, mmu-miR-19b-3p, mmu-miR-223-3p, mmu-miR-24-3p, mmu-miR-26a-5p, mmu-miR-297a-5p, mmu-miR-301b-3p, mmu-miR-324-3p, mmu-miR-340-5p, mmu-miR-34b-5p, mmu-miR-362-5p, mmu-miR-425-5p, mmu-miR-541-5p, mmu-miR-7b-5p, mmu-miR-9-5p
